# farnesol dehydrogenase activity

Organism: Arabidopsis thaliana
Source: Gene Ontology annotations
Aspect: molecular function
Evidence codes: IDA direct assay

Catalysis of the reaction: 2-trans,6-trans-farnesol + NADP+ = 2-trans,6-trans-farnesal + H+ + NADPH.

Genes annotated directly (1):
- FLDH (NAD(P)-binding Rossmann-fold superfamily protein): enables, IDA PMID:20807998

Identifier: GO:0047886
Parent terms: is a oxidoreductase activity, acting on the CH-OH group of donors, NAD or NADP as acceptor
